Disease: Delayed Puberty
Species: Rattus norvegicus
Database: Rat Genome Database disease ontology annotations
Description: The lack of development of SEXUAL MATURATION in boys and girls at a chronological age that is 2.5 standard deviations above the mean age at onset of PUBERTY in a population. Delayed puberty can be classified by defects in the hypothalamic LHRH pulse generator, the PITUITARY GLAND, or the GONADS. These patients will undergo spontaneous but delayed puberty whereas patients with SEXUAL INFANTILISM will not.
Identifier: DOID:9001239
Parent terms: is a gonadal disease
Child terms with annotated genes: Self-Limited Delayed Puberty (2)
Evidence codes: ISO sequence orthology

Genes annotated directly (51):
- Sema3a (semaphorin 3A): ISO from ClinVar PMID:25636053
- Kiss1 (KiSS-1 metastasis-suppressor): ISO from CTD PMID:21527035
- Fgfr1 (Fibroblast growth factor receptor 1): ISO from ClinVar PMID:12627230
- Lhb (luteinizing hormone subunit beta): ISO from CTD PMID:15602022
- Apc (APC regulator of WNT signaling pathway): ISO from ClinVar PMID:1316610
- Zbtb20 (zinc finger and BTB domain containing 20): ISO from ClinVar PMID:25741868
- Cyp17a1 (cytochrome P450, family 17, subfamily a, polypeptide 1): ISO from ClinVar PMID:10720067
- H1f4 (H1.4 linker histone, cluster member): ISO from ClinVar PMID:23945933
- Tacr3 (tachykinin receptor 3): ISO from ClinVar PMID:25636053
- Il1rapl1 (interleukin 1 receptor accessory protein-like 1): ISO from ClinVar PMID:25741868
- Abcb4 (ATP binding cassette subfamily B member 4): ISO from ClinVar PMID:17726488
- Gphn (gephyrin): ISO from ClinVar PMID:28492532
- Atp7b (ATPase copper transporting beta): ISO from ClinVar PMID:18373411
- Bscl2 (BSCL2 lipid droplet biogenesis associated, seipin): ISO from CTD PMID:25462787
- mt-Co1 (cytochrome c oxidase I, mitochondrial): ISO from ClinVar PMID:15647368
- Nlrp3 (NLR family, pyrin domain containing 3): ISO from ClinVar PMID:11687797
- Nf1 (neurofibromin 1): ISO from ClinVar PMID:10678181
- Foxa2 (forkhead box A2): ISO from ClinVar PMID:25741868
- Stk11 (serine/threonine kinase 11): ISO from ClinVar PMID:25741868
- Tac3 (tachykinin precursor 3): ISO from ClinVar PMID:25636053
- Wbp11 (WW domain binding protein 11): ISO from ClinVar PMID:25741868
- Gnrhr (gonadotropin releasing hormone receptor): ISO from ClinVar PMID:25636053
- Kras (KRAS proto-oncogene, GTPase): ISO from ClinVar PMID:16474405
- Gjb2 (gap junction protein, beta 2): ISO from ClinVar PMID:10376574
- Il17rd (interleukin 17 receptor D): ISO from ClinVar PMID:25636053
- Lrsam1 (leucine rich repeat and sterile alpha motif containing 1): ISO from ClinVar PMID:25741868
- Nr5a1 (nuclear receptor subfamily 5, group A, member 1): ISO from ClinVar PMID:25741868
- Setd5 (SET domain containing 5): ISO from ClinVar PMID:28492532
- Mpo (myeloperoxidase): ISO from ClinVar PMID:15108282
- Myrf (myelin regulatory factor): ISO from ClinVar PMID:25741868
- Arsl (arylsulfatase L): ISO from ClinVar PMID:17576681
- Ggcx (gamma-glutamyl carboxylase): ISO from ClinVar PMID:18800149
- Crh (corticotropin releasing hormone): ISO from CTD PMID:20002962
- Lepr (leptin receptor): ISO from CTD PMID:17229951
- Chrna1 (cholinergic receptor nicotinic alpha 1 subunit): ISO from ClinVar PMID:25741868
- Ptpn11 (protein tyrosine phosphatase, non-receptor type 11): ISO from ClinVar PMID:11704759
- Slc39a13 (solute carrier family 39 member 13): ISO from ClinVar PMID:28492532
- Igfals (insulin-like growth factor binding protein, acid labile subunit): ISO from CTD PMID:14762184
- Braf (B-Raf proto-oncogene, serine/threonine kinase): ISO from ClinVar PMID:17704260
- Spop (speckle type BTB/POZ protein): ISO from ClinVar PMID:25741868
- Fgf8 (fibroblast growth factor 8): ISO from ClinVar PMID:25741868
- Wfdc17 (WAP four-disulfide core domain 17): ISO from ClinVar PMID:11297579
- Brca2 (BRCA2, DNA repair associated): ISO from ClinVar PMID:10882858
- Ext2 (exostosin glycosyltransferase 2): ISO from ClinVar PMID:25741868
- Tab2 (TGF-beta activated kinase 1/MAP3K7 binding protein 2): ISO from ClinVar PMID:25741868
- Vps13b (vacuolar protein sorting 13 homolog B): ISO from ClinVar PMID:15141358
- Fbn2 (fibrillin 2): ISO from ClinVar PMID:28492532
- Kiss1r (KISS1 receptor): ISO from CTD PMID:21527035
- Scn4a (sodium voltage-gated channel alpha subunit 4): ISO from ClinVar PMID:1310898
- Gnas (GNAS complex locus): ISO from ClinVar PMID:25741868
- Chd7 (chromodomain helicase DNA binding protein 7): ISO from ClinVar PMID:16400610

Genes annotated directly: ISO from ClinVar (4):
- Ash1l (ASH1 like histone lysine methyltransferase)
- Dyrk1a (dual specificity tyrosine phosphorylation regulated kinase 1A)
- Kif5b (kinesin family member 5B)
- Pdx1 (pancreatic and duodenal homeobox 1)

Further genes annotated to more specific terms (2):
- Lgr4 (leucine-rich repeat-containing G protein-coupled receptor 4)
- Sema6a (semaphorin 6A)
